retinoic acid biosynthetic process
Xenopus tropicalis, Gene Ontology annotations

The chemical reactions and pathways resulting in the biosynthesis of retinoic acid, one of the three components that makes up vitamin A.

Identifier: GO:0002138
Synonyms: retinoic acid anabolic process; retinoic acid biosynthesis
Parent terms: is a diterpenoid biosynthetic process; is a retinoic acid metabolic process; is a monocarboxylic acid biosynthetic process
Child terms with annotated genes: 9-cis-retinoic acid biosynthetic process (4)
Aspect: biological process
Evidence codes: IEA electronic annotation

Genes annotated directly (2):
- aldh1a3 (aldehyde dehydrogenase 1 family member A3): acts upstream of or within, IEA
- rbp1 (retinol binding protein 1): acts upstream of or within, IEA

Further genes annotated to more specific terms (3):
aldh1a1, aldh1a2, dhrs9
